# Proximal humeral metaphyseal irregularity

Organism: Homo sapiens
Source: Human Phenotype Ontology gene annotations

Irregularity of the normally smooth surface of the metaphysis at the proximal end of the humerus (at the shoulder).

Genes with this phenotype in their diseases (1):
- GNPNAT1 (glucosamine-phosphate N-acetyltransferase 1): rhizomelic dysplasia, Ain-Naz type (OMIM:619598, 1/1)

Identifier: HP:0005043
Synonyms: Irregular proximal humeral metaphyses
Parent terms: is a Humeral metaphyseal irregularity
